Gene list: Methylmalonic acidemia with homocystinuria, type cblX ORPHA:369962
Species: Homo sapiens
Database: Enrichr library Orphanet Augmented 2021
Set type: genes associated with a disease
Resource: http://www.orphadata.org/

Genes (101):
ANKRD52, AP3D1, ARID1A, ATXN2L, BAG6, CAD, CAPN15, CEP131, CHD4, CHERP, CIC, CIZ1, CLUH, CNOT3, CPSF1, DAZAP1, DHX37, DOT1L, EDC4, EEF2, EHMT2, EIF4G1, EP400, FASN, FOXK2,
GATAD2A, GCN1, HCFC1, HNRNPL, HNRNPUL1, HUWE1, ILF3, INCENP, INTS1, KHSRP, KMT2B, KMT2D, LARP1, LMNB2, MDC1, MLLT1, MTA1, MYBBP1A, NACC1, NCOR2, NUP188, PCNX3, PELP1, PFAS, POLE,
POLR1A, POLR2A, POM121, POM121C, PPRC1, PRKCSH, PRPF8, PRR12, PRRC2A, PRRC2B, PTBP1, PTPN23, RABL6, RAVER1, RECQL4, REXO1, RPAP1, RPTOR, SCAF1, SCRIB, SEC16A, SETD1A, SF1, SF3A2, SMARCA4,
SMARCD1, SMPD4, SNAPC4, SNRNP200, SRCAP, SRRM2, SRRT, SUPT6H, SYMPK, TCF3, TCOF1, TMEM201, TNPO2, TRIM28, TRRAP, U2AF2, UBA1, UBAP2L, UBE2O, VARS1, WIZ, ZC3H18, ZC3H4, ZMYM3, ZNF142,
ZNF598
